Phenotype: increased sensitivity to induced cell death
Species: Mus musculus
Database: Mouse Genome Informatics, Mammalian Phenotype annotations of single-gene genotypes
Description: decrease in the exposure level to an agent that is required to induce cessation of function at the cellular level
Identifier: MP:0008943
Synonyms: decreased resistance to induced cell death; increased susceptibility to induced cell death
Parent terms: is a abnormal induced cell death
Child terms with annotated genes: increased cellular sensitivity to ionizing radiation induced cell death (80); increased cellular sensitivity to ultraviolet irradiation induced cell death (26); increased cellular sensitivity to DNA damaging agent induced cell death (26)

Genes whose perturbation gives this phenotype (47):
- Dipk1c (divergent protein kinase domain 1C): Dipk1c<em1Yxy>/Dipk1c<em1Yxy> PMID:35858575
- Rad9b (RAD9 checkpoint clamp component B): Rad9b<tm1Lieb>/Rad9b<tm1Lieb> PMID:20842695; Rad9b<tm1Lieb>/Rad9b<+> PMID:20842695
- Sirt7 (sirtuin 7): Sirt7<tm1Evbo>/Sirt7<tm1Evbo> PMID:18239138
- Pink1 (PTEN induced putative kinase 1): Pink1<tm1Hlw>/Pink1<tm1Hlw> PMID:21421046
- Tpt1 (tumor protein, translationally-controlled 1): Tpt1<tm1Kefu>/Tpt1<+> PMID:19364479
- Tnfrsf1a (tumor necrosis factor receptor superfamily, member 1a): Tnfrsf1a<tm1Mak>/Tnfrsf1a<tm1Mak> PMID:23676465; Tnfrsf1a<tm1Imx>/Tnfrsf1a<tm1Imx> PMID:21658601; Tnfrsf1a<tm1Blt>/Tnfrsf1a<tm1Blt> PMID:23676465
- Xiap (X-linked inhibitor of apoptosis): Xiap<tm1Hs>/Xiap<tm1Hs> PMID:18708583
- Cops6 (COP9 signalosome subunit 6): Cops6<Gt(RRI087)Byg>/Cops6<+> PMID:21317535
- Fan1 (FANCD2/FANCI-associated nuclease 1): Fan1<tm1a(KOMP)Wtsi>/Fan1<tm1a(KOMP)Wtsi> PMID:27026368
- Fen1 (flap structure specific endonuclease 1): Fen1<tm3.1Bhsh>/Fen1<tm3.1Bhsh> PMID:17589521; Fen1<tm3.1Bhsh>/Fen1<+> PMID:17589521
- Brca2 (breast cancer 2, early onset): Brca2<tm1Kamc>/Brca2<tm1Kamc> PMID:16859999
- Itprip (inositol 1,4,5-triphosphate receptor interacting protein): Itprip<tm1.1Snyd>/Itprip<tm1.1Snyd> PMID:20053891
- Ddias (DNA damage-induced apoptosis suppressor): Ddias<tm1Enik>/Ddias<tm1Enik> PMID:17515607
- Raf1 (Raf1 proto-oncogene, serine/threonine kinase): Raf1<tm1Bacc>/Raf1<tm1Bacc> PMID:11296228; Raf1<tm3Ulb>/Raf1<tm3Ulb> PMID:18922468
- Vasn (vasorin): Vasn<tm1Zgl>/Vasn<tm1Zgl> PMID:21658601
- Slx4 (SLX4 structure-specific endonuclease subunit): Slx4<tm1a(EUCOMM)Wtsi>/Slx4<tm1a(EUCOMM)Wtsi> PMID:22922648; Slx4<tm1.2Jrou>/Slx4<tm1.2Jrou> PMID:24076219
- Ung (uracil DNA glycosylase): Ung<tm1Tld>/Ung<tm1Tld> PMID:22447450
- Prkdc (protein kinase, DNA activated, catalytic polypeptide): Prkdc<tm1.1Bpcc>/Prkdc<tm1.1Bpcc> PMID:21482716
- Trp53 (transformation related protein 53): Trp53<tm1Sia>/Trp53<tm1Sia> PMID:12952892
- Polb (polymerase (DNA directed), beta): Polb<tm1.1Jbsw>/Polb<tm1.1Jbsw> PMID:22493258
- Hspa1b (heat shock protein family A (Hsp70) member 1B): Hspa1b<tm1Msk>/Hspa1b<tm1Msk> PMID:11713291
- Nhej1 (non-homologous end joining factor 1): Nhej1<tm1.1Ics>/Nhej1<tm1.1Ics> PMID:23207905
- Csnk1g2 (casein kinase 1, gamma 2): Csnk1g2<em1Xidw>/Csnk1g2<em1Xidw> PMID:33206046
- Cth (cystathionine gamma lyase): Cth<tm1Iish>/Cth<tm1Iish> PMID:20566639
- Fancd2 (Fanconi anemia, complementation group D2): Fancd2<tm1Hou>/Fancd2<tm1Hou> PMID:21734703
- Hspa1a (heat shock protein family A (Hsp70) member 1A): Hspa1a<tm1Msk>/Hspa1a<tm1Msk> PMID:11713291
- Trp73 (transformation related protein 73): Trp73<tm2Mak>/Trp73<tm2Mak> PMID:20194434
- Appl1 (adaptor protein, phosphotyrosine interaction, PH domain and leucine zipper containing 1): Appl1<tm1.2Test>/Appl1<tm1.2Test> PMID:20040596
- Prkn (parkin RBR E3 ubiquitin protein ligase): Prkn<tm1Shn>/Prkn<tm1Shn> PMID:23152496
- Sgo1 (shugoshin 1): Sgo1<Gt(neo-btk)1Dai>/Sgo1<+> PMID:22262168
- Ivns1abp (influenza virus NS1A binding protein): Ivns1abp<tm1Htno>/Ivns1abp<tm1Htno> PMID:15485691
- Cdkn1a (cyclin dependent kinase inhibitor 1A): Cdkn1a<tm1Tyj>/Cdkn1a<tm1Tyj> PMID:12952892
- Adar (adenosine deaminase, RNA-specific): Adar<tm1.1Knk>/Adar<tm1.1Knk> PMID:14613934
- Atf6 (activating transcription factor 6): Atf6<tm1Kamo>/Atf6<tm1Kamo> PMID:17765680
- Mus81 (MUS81 structure-specific endonuclease subunit): Mus81<tm1Chmg>/Mus81<tm1Chmg> PMID:24076219
- Casp3 (caspase 3): Casp3<tm1Flv>/Casp3<tm1Flv> PMID:22949508
- Traf1 (TNF receptor-associated factor 1): Traf1<tm1Tsi>/Traf1<tm1Tsi> PMID:11672546
- Macroh2a1 (macroH2A.1 histone): Macroh2a1<tm1.1Oxbo>/Macroh2a1<tm1.1Oxbo> PMID:31439048
- Atf6b (activating transcription factor 6 beta): Atf6b<tm1Kamo>/Atf6b<tm1Kamo> PMID:17765680
- Slx1b (structure-specific endonuclease subunit SLX1B): Slx1b<tm1.1Jrou>/Slx1b<tm1.1Jrou> PMID:24076219
- Stc2 (stanniocalcin 2): Stc2<tm1Gthi>/Stc2<tm1Gthi> PMID:21746875
- Eif2ak2 (eukaryotic translation initiation factor 2-alpha kinase 2): Eif2ak2<tm1Jcbe>/Eif2ak2<tm1Jcbe> PMID:10933401
- Fanca (Fanconi anemia, complementation group A): Fanca<tm1a(EUCOMM)Wtsi>/Fanca<tm1a(EUCOMM)Wtsi> PMID:22922648
- Tmtc4 (transmembrane and tetratricopeptide repeat containing 4): Tmtc4<tm1(KOMP)Vlcg>/Tmtc4<tm1(KOMP)Vlcg> PMID:30188326
- Nrbf2 (nuclear receptor binding factor 2): Nrbf2<Gt(Ayu21-W143)Imeg>/Nrbf2<Gt(Ayu21-W143)Imeg> PMID:24849286
- Rasa1 (RAS p21 protein activator 1): Rasa1<tm1Wid>/Rasa1<tm1Wid> PMID:22949508
- Traf2 (TNF receptor-associated factor 2): Traf2<tm1Mak>/Traf2<tm1Mak> PMID:9390694

Further genes annotated to more specific terms (93):
Tsnax, Scai, Rad51, Parp2, Pml, Tyr, Nbn, Elavl1, Uimc1, Rnf168, Ercc6, Ro60, Xrcc5, Ptgs1, Rnf7, Hmgn1, Brca1, Apex2, Brip1, Atmin, Pnp, Mtf1, Ing1, Vcpip1, Xpc,
Cradd, Atr, Wee1, Jund, Mcm9, Tigar, Xrcc6, Paxip1, Rfwd3, Ccng1, Mta1, Crebbp, Aktip, Ercc8, Sirt6, Mcm8, Mc1r, Ercc2, Swap70, Abraxas1, Xrcc4, Xpa, Eef1a2, Apbb1, Ercc4,
Rad54l, Mxd3, Rnf126, Ang, Ddx39b, Immt, Spindoc, Rnf8, Pole4, Dclre1c, Mre11a, Abraxas2, Mdc1, Parp14, Lig4, Mcph1, Rif1, Mdm2, Bad, Fanci, Ercc3, Xrcc2, Chd2, Ninj1, Usp47,
Fancm, Cyren, Fancc, Polk, Bard1, Trp53bp1, Akt1, Cdc25a, Smc1a, Prap1, Atm, Rad50, Rad54b, Usp4, Sirt1, Stat6, Apex1, Sod2
